cardiac ventricle development
Rattus norvegicus, Gene Ontology annotations

The process whose specific outcome is the progression of a cardiac ventricle over time, from its formation to the mature structure. A cardiac ventricle receives blood from a cardiac atrium and pumps it out of the heart.

Identifier: GO:0003231
Parent terms: is a cardiac chamber development
Child terms with annotated genes: cardiac ventricle morphogenesis (77); ventricular septum development (91)
Aspect: biological process
Evidence codes: IEP expression pattern; ISO sequence orthology

Genes annotated directly (5):
- Kcnk2 (potassium two pore domain channel subfamily K member 2): involved in, IEP PMID:24705172
- Ptbp1 (polypyrimidine tract binding protein 1): involved in, IEP PMID:19590510
- Tmem65 (transmembrane protein 65): involved in, ISO
- Map3k8 (mitogen-activated protein kinase kinase kinase 8): involved in, IEP PMID:9779826
- Ppp2ca (protein phosphatase 2 catalytic subunit alpha): involved in, IEP PMID:10861850

Genes annotated directly: acts upstream of or within, ISO (5):
- Greb1l (GREB1 like retinoic acid receptor coactivator)
- Abcg2 (ATP binding cassette subfamily G member 2)
- Zmpste24 (zinc metallopeptidase STE24)
- Myocd (myocardin)
- Scn5a (sodium voltage-gated channel alpha subunit 5)

Further genes annotated to more specific terms (145):
- Hand1 (heart and neural crest derivatives expressed 1)
- Fgfrl1 (fibroblast growth factor receptor-like 1)
- Naglu (N-acetyl-alpha-glucosaminidase)
- Ptk7 (protein tyrosine kinase 7)
- Mir106a (microRNA 106a)
- Mesp1 (mesoderm posterior bHLH transcription factor 1)
- Gata4 (GATA binding protein 4)
- Ap2b1 (adaptor related protein complex 2 subunit beta 1)
- Bmpr2 (bone morphogenetic protein receptor type 2)
- Nfatc1 (nuclear factor of activated T-cells 1)
- Lrp2 (LDL receptor related protein 2)
- Heyl (hes-related family bHLH transcription factor with YRPW motif-like)
- Mir19b2 (microRNA 19b-2)
- Robo1 (roundabout guidance receptor 1)
- Tbx20 (T-box transcription factor 20)
- Sox11 (SRY-box transcription factor 11)
- Myl2 (myosin light chain 2)
- Myl3 (myosin light chain 3)
- Zfpm2 (zinc finger protein, multitype 2)
- Egln1 (egl-9 family hypoxia-inducible factor 1)
- Dnm2 (dynamin 2)
- Nkx2-5 (NK2 homeobox 5)
- Dsp (desmoplakin)
- Heg1 (heart development protein with EGF-like domains 1)
- Cpe (carboxypeptidase E)
- Frs2 (fibroblast growth factor receptor substrate 2)
- Hes1 (hes family bHLH transcription factor 1)
- Mir19b1 (microRNA 19b-1)
- Eng (endoglin)
- Sema3c (semaphorin 3C)
- Npy5r (neuropeptide Y receptor Y5)
- Isl1 (ISL LIM homeobox 1)
- Ccm2l (CCM2 like scaffold protein)
- Rbpj (recombination signal binding protein for immunoglobulin kappa J region)
- Mir92a1 (microRNA 92a-1)
- Bmp10 (bone morphogenetic protein 10)
- Rbm15 (RNA binding motif protein 15)
- Smarca4 (SWI/SNF related BAF chromatin remodeling complex subunit ATPase 4)
- Wnt11 (Wnt family member 11)
- Tbx5 (T-box transcription factor 5)
- Dll4 (delta like canonical Notch ligand 4)
- Tnnt2 (troponin T2, cardiac type)
- Cplane1 (ciliogenesis and planar polarity effector complex subunit 1)
- Bmp4 (bone morphogenetic protein 4)
- Fzd2 (frizzled class receptor 2)
- Sufu (SUFU negative regulator of hedgehog signaling)
- Acvr1 (activin A receptor type 1)
- Zfpm1 (zinc finger protein, multitype 1)
- Hey2 (hes-related family bHLH transcription factor with YRPW motif 2)
- Foxh1 (forkhead box H1)
- Mdm2 (MDM2 proto-oncogene)
- Cited2 (Cbp/p300 interacting transactivator with ED-rich tail 2)
- Ryr2 (ryanodine receptor 2)
- Chd7 (chromodomain helicase DNA binding protein 7)
- Nsd2 (nuclear receptor binding SET domain protein 2)
- Gsk3a (glycogen synthase kinase 3 alpha)
- Tgfb2 (transforming growth factor, beta 2)
- Mir20a (microRNA 20a)
- Pkp2 (plakophilin 2)
- Nprl3 (NPR3-like, GATOR1 complex subunit)
- Dctn5 (dynactin subunit 5)
- Mir18a (microRNA 18a)
- Tgfbr3 (transforming growth factor beta receptor 3)
- Robo2 (roundabout guidance receptor 2)
- Mef2c (myocyte enhancer factor 2C)
- Trip11 (thyroid hormone receptor interactor 11)
- Ltbp1 (latent transforming growth factor beta binding protein 1)
- Myh7 (myosin heavy chain 7)
- Lmo4 (LIM domain only 4)
- Sav1 (salvador family WW domain containing protein 1)
- Prdm1 (PR/SET domain 1)
- Bmpr1a (bone morphogenetic protein receptor type 1A)
- Tgfb1 (transforming growth factor, beta 1)
- Sall4 (spalt-like transcription factor 4)
- Hey1 (hes-related family bHLH transcription factor with YRPW motif 1)
- Sall1 (spalt-like transcription factor 1)
- Mir19a (microRNA 19a)
- Col11a1 (collagen type XI alpha 1 chain)
- Tgfbr2 (transforming growth factor, beta receptor 2)
- Ube4b (ubiquitination factor E4B)
- Foxf1 (forkhead box F1)
- Gata3 (GATA binding protein 3)
- Nrg1 (neuregulin 1)
- Mybpc3 (myosin binding protein C3)
- Tpm1 (tropomyosin 1)
- Ppp1r13l (protein phosphatase 1, regulatory subunit 13 like)
- Hoxa13 (homeo box A13)
- Tnnc1 (troponin C1, slow skeletal and cardiac type)
- Mir92a2 (microRNA 92a-2)
- Jag1 (jagged canonical Notch ligand 1)
- Aplnr (apelin receptor)
- Id2 (inhibitor of DNA binding 2)
- Bcl2l13 (Bcl2-like 13)
- Rxra (retinoid X receptor alpha)
- Grhl2 (grainyhead-like transcription factor 2)
- Hand2 (heart and neural crest derivatives expressed 2)
- Ahr (aryl hydrocarbon receptor)
- Slit3 (slit guidance ligand 3)
- Matr3-ps2 (matrin 3, pseudogene 2)
- Myh6 (myosin heavy chain 6)
- Fzd1 (frizzled class receptor 1)
- Med1 (mediator complex subunit 1)
- Smad7 (SMAD family member 7)
- Mir17 (microRNA 17)
- Cxcr4 (C-X-C motif chemokine receptor 4)
- Nog (noggin)
- Eva1a (eva-1 homolog A, regulator of programmed cell death)
- Nos3 (nitric oxide synthase 3)
- Tbx3 (T-box transcription factor 3)
- Ednra (endothelin receptor type A)
- Hectd1 (HECT domain E3 ubiquitin protein ligase 1)
- Smarcd3 (SWI/SNF related BAF chromatin remodeling complex subunit D3)
- Pitx2 (paired-like homeodomain 2)
- Tnni3 (troponin I3, cardiac type)
- Smad6 (SMAD family member 6)
- Sox4 (SRY-box transcription factor 4)
- Xirp2 (xin actin-binding repeat containing 2)
- Wnt5a (Wnt family member 5A)
- Pou4f1 (POU class 4 homeobox 1)
- Matr3 (matrin 3)
- Tnni1 (troponin I1, slow skeletal type)
- Ptcd2 (pentatricopeptide repeat domain 2)
- Fgfr2 (fibroblast growth factor receptor 2)
- Smad4 (SMAD family member 4)
- Foxc1 (forkhead box C1)
- Vangl2 (VANGL planar cell polarity protein 2)
- Pax8 (paired box 8)
- Cntrl (centriolin)
- Fkbp1a (FKBP prolyl isomerase 1A)
- Prox1 (prospero homeobox 1)
- Gja5 (gap junction protein, alpha 5)
- Pde2a (phosphodiesterase 2A)
- Mdm4 (MDM4 regulator of p53)
- Stra6 (signaling receptor and transporter of retinol STRA6)
- Foxc2 (forkhead box C2)
- Notch1 (notch receptor 1)
- Ly6e (lymphocyte antigen 6 family member E)
- Tgfbr1 (transforming growth factor, beta receptor 1)
- Ccn1 (cellular communication network factor 1)
- Sfrp2 (secreted frizzled-related protein 2)
- Adamts19 (ADAM metallopeptidase with thrombospondin type 1 motif, 19)
- Hif1a (hypoxia inducible factor 1 subunit alpha)
- Slit2 (slit guidance ligand 2)
- Npy2r (neuropeptide Y receptor Y2)
- Luzp1 (leucine zipper protein 1)
